Set: rnf6
Species: Homo sapiens
Database: Harmonizome dataset GeneRIF Biological Term Annotations
Description: ring finger protein (C3H2C3 type) 6. The protein encoded by this gene contains a RING-H2 finger motif. Deletions and mutations in this gene were detected in esophageal squamous cell carcinoma (ESCC), suggesting that this protein may be a potential tumor suppressor. Studies of the mouse counterpart suggested a role of this protein in the transcription regulation that controls germinal differentiation. Multiple alternatively spliced transcript variants encoding the same protein are observed. [provided by RefSeq, Jul 2008] (NCBI Entrez Gene Database, 6049)
Set type: biological term
Association: gene-biological term associations from literature-supported statements describing functions of genes
Measurement: association by literature curation

Genes (2):
LIMK1, RNF6
